# MAZ (MYC associated zinc finger protein) (part 2 of 7)

Organism: Homo sapiens
Source: GTRD 20.06
Method: at least one ChIP-seq meta-cluster of the factor in the promoter, -1000 to +100 bp from the transcription start site

Bound genes, continued:
C6orf89 C7 C7orf25 C7orf57 C8G C8orf33 C8orf34 C8orf34-AS1 C8orf44 C8orf58 C8orf76 C8orf82 C8orf88 C9 C9orf152 C9orf163 C9orf43 C9orf72 C9orf78 C9orf85 CA11 CA12 CA13 CA14 CA2
CA4 CA5B CA5BP1 CA6 CA8 CA9 CAAP1 CAB39 CAB39L CABCOCO1 CABIN1 CABLES1 CABLES2 CABP1 CABP1-DT CABP5 CABYR CACFD1 CACHD1 CACNA1A CACNA1B CACNA1D CACNA1E CACNA1F CACNA1G
CACNA1H CACNA2D2 CACNA2D3 CACNA2D4 CACNB1 CACNB2 CACNB3 CACNB4 CACNG2 CACNG4 CACNG5 CACNG6 CACNG7 CACNG8 CACTIN CACTIN-AS1 CACUL1 CACYBP CAD CADM1 CADM3 CADM4 CADPS CADPS2 CAGE1
CALB1 CALB2 CALCB CALCOCO1 CALCOCO2 CALCR CALD1 CALHM1 CALHM2 CALHM3 CALHM6 CALM1 CALM2 CALM3 CALML4 CALR CALR3 CALU CALY CAMK1 CAMK1D CAMK2B CAMK2D CAMK2G CAMK2N1
CAMK2N2 CAMK4 CAMKK1 CAMKK2 CAMKMT CAMKV CAMLG CAMP CAMSAP1 CAMSAP2 CAMSAP3 CAMTA1 CAMTA2 CAND1 CAND2 CANT1 CANX CAP1 CAP1P2 CAP2 CAP2P1 CAPG CAPN1 CAPN1-AS1 CAPN10
CAPN10-DT CAPN12 CAPN13 CAPN14 CAPN15 CAPN2 CAPN5 CAPN7 CAPN8 CAPNS1 CAPRIN1 CAPRIN2 CAPS CAPS2 CAPZA1 CAPZA2 CAPZB CARD10 CARD19 CARD8 CARD8-AS1 CARF CARHSP1 CARHSP1-DT CARM1
CARMIL1 CARMIL2 CARMIL3 CARNMT1 CARS1 CARS1-AS1 CARS2 CASC11 CASC2 CASC3 CASD1 CASK CASKIN2 CASP10 CASP14 CASP2 CASP3 CASP3P1 CASP4 CASP6 CASP7 CASP8 CASP8AP2 CASP9 CASQ1
CAST CASTOR1 CASTOR3P CASZ1 CAT CATIP CATSPER1 CATSPER2 CATSPER2P1 CATSPER3 CATSPERD CATSPERE CATSPERG CAV1 CAV2 CAV2-DT CBARP CBFA2T2 CBFA2T3 CBFB CBL CBLB CBLL1 CBLL1-AS1 CBLN1
CBLN2 CBLN3 CBR1 CBR3 CBR3-AS1 CBR4 CBX1 CBX2 CBX3 CBX3P2 CBX4 CBX5 CBX6 CBX7 CBX8 CBY1 CC2D1A CC2D1B CC2D2A CC2D2B CCAR1 CCAR2 CCBE1 CCDC102A CCDC102B
CCDC106 CCDC107 CCDC110 CCDC112 CCDC117 CCDC12 CCDC121 CCDC122 CCDC124 CCDC125 CCDC126 CCDC127 CCDC13 CCDC134 CCDC136 CCDC137 CCDC138 CCDC14 CCDC140 CCDC142 CCDC146 CCDC146-AS1 CCDC148 CCDC15 CCDC150
CCDC157 CCDC159 CCDC160 CCDC162P CCDC163 CCDC167 CCDC169 CCDC169-SOHLH2 CCDC171 CCDC174 CCDC175 CCDC178 CCDC18 CCDC180 CCDC181 CCDC183 CCDC184 CCDC186 CCDC187 CCDC188 CCDC190 CCDC191 CCDC192 CCDC22 CCDC24
CCDC25 CCDC28A CCDC28A-AS1 CCDC28B CCDC3 CCDC30 CCDC32 CCDC33 CCDC34 CCDC38 CCDC39-AS1 CCDC40 CCDC42 CCDC43 CCDC47 CCDC51 CCDC57 CCDC59 CCDC6 CCDC60 CCDC61 CCDC62 CCDC63 CCDC66 CCDC68
CCDC69 CCDC7 CCDC71 CCDC71L CCDC74A CCDC74B CCDC77 CCDC78 CCDC8 CCDC80 CCDC82 CCDC83 CCDC85A CCDC85C CCDC86 CCDC86P1 CCDC88A CCDC88B CCDC88C CCDC88C-DT CCDC9 CCDC90B CCDC91 CCDC92 CCDC92B
CCDC93 CCDC97 CCDC9B CCHCR1 CCIN CCK CCKAR CCKBR CCL14 CCL18 CCL23 CCL28 CCL3L3 CCL4 CCL5-AS1 CCM2 CCM2L CCN1 CCN3 CCN5 CCN6 CCNA1 CCNA2 CCNB1 CCNB1IP1
CCNB2 CCNB3 CCNC CCND1 CCND2 CCND3 CCND3P1 CCNDBP1 CCNE1 CCNE2 CCNF CCNG1 CCNG2 CCNH CCNI CCNI2 CCNJ CCNJL CCNK CCNL1 CCNL2 CCNO CCNO-DT CCNQ CCNT1
CCNT2 CCNY CCNYL1 CCNYL2 CCNYL6 CCPG1 CCR10 CCR3 CCR4 CCSAP CCSER1 CCSER2 CCT2 CCT3 CCT4 CCT5 CCT6A CCT6B CCT6P2 CCT6P3 CCT7 CCT8 CCT8P1 CCZ1 CCZ1B
CD101-AS1 CD109 CD109-AS1 CD151 CD163L1 CD164 CD22 CD226 CD24 CD247 CD274 CD276 CD2BP2 CD300A CD300LF CD300LG CD302 CD320 CD33 CD37 CD3D CD3E CD44 CD44-DT CD46
CD47 CD48 CD52 CD55 CD58 CD59 CD6 CD63 CD63-AS1 CD68 CD70 CD72 CD81 CD81-AS1 CD82 CD83 CD8A CD9 CD99 CD99L2 CD99P1 CDADC1 CDAN1 CDC123 CDC14A
CDC14B CDC16 CDC20 CDC20-DT CDC20B CDC23 CDC25A CDC25B CDC25C CDC26 CDC27 CDC34 CDC37 CDC37L1 CDC37L1-DT CDC40 CDC42 CDC42BPA CDC42BPB CDC42EP1 CDC42EP3 CDC42EP4 CDC42EP5 CDC42SE1 CDC42SE2
CDC45 CDC50A CDC50B CDC6 CDC7 CDC73 CDCA2 CDCA3 CDCA4 CDCA5 CDCA7 CDCA7L CDCA7P1 CDCA8 CDCP1 CDH1 CDH10 CDH11 CDH13-AS2 CDH15 CDH17 CDH18 CDH2 CDH22 CDH23
CDH24 CDH26 CDH3 CDH3-AS1 CDH4 CDH4-AS1 CDH6 CDH7 CDHR1 CDHR2 CDHR3 CDIP1 CDIPT CDIPTOSP CDK1 CDK10 CDK11A CDK11B CDK12 CDK13 CDK14 CDK16 CDK17 CDK18 CDK19
CDK2 CDK20 CDK2AP1 CDK2AP2 CDK3 CDK4 CDK4P1 CDK5 CDK5R1 CDK5R2 CDK5RAP1 CDK5RAP2 CDK5RAP3 CDK6 CDK7 CDK8 CDK8P1 CDK9 CDKAL1 CDKL1 CDKL2 CDKL3 CDKL5 CDKN1A CDKN1B
CDKN1C CDKN2A CDKN2AIP CDKN2B CDKN2B-AS1 CDKN2C CDKN2D CDKN3 CDNF CDO1 CDON CDPF1 CDR2 CDR2-DT CDR2L CDRT15P3 CDS1 CDS2 CDT1 CDV3 CDYL CDYL-AS1 CDYL2 CEACAM1 CEACAM16-AS1
CEACAM18 CEACAM19 CEACAM21 CEACAM22P CEACAM3 CEACAM5 CEACAM7 CEBPA CEBPA-DT CEBPB CEBPB-AS1 CEBPG CEBPZ CEBPZOS CECR2 CECR3 CEDORA CEL CELA3A CELF1 CELF2 CELF3 CELF4 CELF5 CELF6
CELP CELSR1 CELSR2 CELSR3 CEMIP CEMIP2 CEMP1 CENATAC CEND1 CENPA CENPB CENPBD1P CENPC CENPE CENPF CENPH CENPI CENPK CENPL CENPM CENPN CENPO CENPP CENPQ CENPS
CENPS-CORT CENPT CENPU CENPW CENPX CEP104 CEP112 CEP120 CEP126 CEP128 CEP131 CEP135 CEP152 CEP162 CEP164 CEP164P1 CEP170 CEP170B CEP19 CEP192 CEP192P1 CEP20 CEP250 CEP290 CEP295
CEP350 CEP41 CEP43 CEP44 CEP55 CEP57 CEP57L1 CEP63 CEP68 CEP70 CEP72 CEP76 CEP78 CEP83 CEP83-DT CEP85 CEP85L CEP89 CEP95 CEPT1 CERCAM CERK CERKL CEROX1 CERS2
CERS4 CERS5 CERS6 CERT1 CES1 CES2 CES3 CES5A CETN2 CETN3 CETN3-AS1 CFAP100 CFAP119 CFAP141 CFAP144 CFAP161 CFAP184 CFAP184-OT1 CFAP20 CFAP206 CFAP20DC CFAP210 CFAP221 CFAP263 CFAP276
CFAP298 CFAP298-TCP10L CFAP300 CFAP36 CFAP410 CFAP418 CFAP43 CFAP44 CFAP45 CFAP46 CFAP52 CFAP53 CFAP57 CFAP58 CFAP58-DT CFAP61 CFAP65 CFAP65-AS1 CFAP68 CFAP69 CFAP73 CFAP74 CFAP77 CFAP90 CFAP91
CFAP92 CFAP96 CFAP97 CFAP99 CFDP1 CFL1 CFL1P1 CFL2 CFLAR CGA CGB2 CGB7 CGGBP1 CGN CGNL1 CGREF1 CGRRF1 CH25H CHAC1 CHADL CHAF1A CHAF1B CHAMP1 CHAT CHCHD1
CHCHD10 CHCHD2 CHCHD2P1 CHCHD2P5 CHCHD3 CHCHD4 CHCHD5 CHCHD6 CHCHD7 CHCT1 CHD1 CHD1L CHD2 CHD3 CHD4 CHD5 CHD6 CHD7 CHD8 CHD9 CHD9NB CHDH CHEK1 CHEK2 CHERP
CHFR CHGA CHGB CHI3L2 CHIC1 CHIC2 CHID1 CHILL1 CHKA CHKB CHKB-CPT1B CHKB-DT CHL1 CHLSN CHM CHML CHMP1A CHMP1B CHMP1B2P CHMP2A CHMP2B CHMP3 CHMP4A CHMP4B CHMP4C
CHMP5 CHMP6 CHMP7 CHN1 CHN2 CHORDC1 CHP1 CHP2 CHPF CHPT1 CHRAC1 CHRD CHRDL1 CHRDL2 CHRM1 CHRM3 CHRNA1 CHRNA10 CHRNA3 CHRNA4 CHRNA5 CHRNA6 CHRNA7 CHRNA9 CHRNB4
CHRNE CHROMR CHST10 CHST11 CHST12 CHST14 CHST15 CHST3 CHST4 CHST7 CHST8 CHST9 CHSY1 CHSY3 CHTF18 CHTF8 CHTOP CHUK CHURC1 CHURC1-FNTB CIAO1 CIAO2A CIAO2B CIAO3 CIAPIN1
CIART CIB1 CIB2 CIBAR1 CIBAR1-DT CIBAR2 CIC CICP12 CIDECP1 CIITA CILK1 CILP CILP2 CIMAP3 CIMIP2B CIMIP5 CIMIP6 CINP CIP2A CIPC CIR1P3 CIRBP CIROZ CIRSR CISD1
CISD2 CISD3 CISH CIT CITED1 CITED2 CIZ1 CKAP2 CKAP2-DT CKAP2L CKAP4 CKAP5 CKB CKLF CKLF-CMTM1 CKMT2 CKS1B CKS2 CLASP1 CLASP2 CLASRP CLBA1 CLC CLCA1 CLCC1
CLCF1 CLCN2 CLCN3 CLCN4 CLCN5 CLCN6 CLCN7 CLCNKA CLCNKB CLDN10-AS1 CLDN14-AS1 CLDN15 CLDN16 CLDN18 CLDN2 CLDN23 CLDN24 CLDN3 CLDN4 CLDN5 CLDN6 CLDN7 CLDND1 CLDND1-AS1 CLDND2
CLEC16A CLEC19A CLEC2D CLEC3B CLEC4E CLEC4G CLEC4OP CLEC9A CLGN CLHC1 CLIC1 CLIC2 CLIC3 CLIC4 CLIC5 CLINT1 CLIP1 CLIP2 CLIP4 CLK1 CLK2 CLK3 CLK4 CLMN CLMP
CLN3 CLN5 CLN6 CLN8 CLN8-AS1 CLNS1A CLOCK CLP1 CLPB CLPP CLPSL2 CLPTM1 CLPTM1L CLPX CLRN1 CLRN3 CLSPN CLSTN1 CLSTN3 CLTA CLTB CLTC CLTCL1 CLU CLUH
CLUHP3 CLUHP5 CLVS2 CLXN CLYBL CMARR CMAS CMBL CMC1 CMC2 CMC4 CMIP CMKLR2 CMPK1 CMPK1P2 CMTM2 CMTM3 CMTM4 CMTM5 CMTM6 CMTM7 CMTM8 CMTR1 CMTR2 CMYA5
CNBD2 CNBP CNDP2 CNEP1R1 CNFN CNGA1 CNGA4 CNIH1 CNIH2 CNIH3 CNIH3-AS2 CNIH4 CNKSR3 CNMD CNN1 CNN2 CNN3 CNNM2 CNNM3 CNNM4 CNOT1 CNOT10 CNOT11 CNOT12 CNOT2
CNOT3 CNOT4 CNOT6 CNOT6L CNOT7 CNOT8 CNOT9 CNP CNPPD1 CNPY1 CNPY2 CNPY3 CNPY4 CNR1 CNRIP1 CNTD1 CNTFR CNTLN CNTN1 CNTN2 CNTN4 CNTNAP1 CNTNAP2 CNTRL CNTROB
COA1 COA3 COA4 COA5 COA6 COA6-AS1 COA7 COA8 COASY COBL COBLL1 COCH COG1 COG2 COG3 COG4 COG5 COG6 COG7 COG8 COIL COL11A1 COL12A1 COL13A1 COL14A1
COL16A1 COL17A1 COL18A1 COL19A1 COL1A1 COL21A1 COL22A1 COL23A1 COL24A1 COL25A1 COL25A1-DT COL27A1 COL2A1 COL3A1 COL4A1 COL4A2 COL4A3 COL4A4 COL4A5 COL4A6 COL5A1 COL5A2 COL5A3 COL6A1 COL6A2
COL6A3 COL6A4P1 COL7A1 COL8A1 COL9A2 COL9A3 COLCA1 COLEC11 COLEC12 COLGALT1 COLGALT2 COLQ COMMD1 COMMD10 COMMD2 COMMD3 COMMD3-BMI1 COMMD4 COMMD5 COMMD5P1 COMMD6 COMMD6P1 COMMD8 COMMD9 COMT
COMTD1 COP1 COP1P1 COPA COPB1 COPB2 COPB2-DT COPE COPG1 COPG2 COPRS COPS2 COPS3 COPS4 COPS5 COPS6 COPS7A COPS7B COPS8 COPS8-DT COPS9 COPZ1 COQ10A COQ10B COQ2
COQ3 COQ4 COQ5 COQ6 COQ7 COQ7-DT COQ8A COQ8B COQ9 CORIN CORO1A CORO1B CORO1C CORO2A CORO2B CORO6 CORO7 CORO7-PAM16 COSMOC COTL1 COX10 COX10-DT COX11 COX14 COX15
COX16 COX17 COX19 COX20 COX4I1 COX5A COX5B COX6A1 COX6B1 COX6B2 COX6C COX6CP12 COX6CP13 COX6CP7 COX7A1 COX7A2 COX7A2L COX7C COX8A COX8CP1 COXFA4 COXFA4L2 COXFA4L3 CPA5 CPAMD8
CPAP CPB1 CPB2-AS1 CPD CPE CPEB1 CPEB1-AS1 CPEB2 CPEB2-DT CPEB3 CPEB4 CPED1 CPLANE1 CPLANE2 CPLX1 CPLX2 CPLX3 CPM CPN1 CPNE1 CPNE2 CPNE4 CPNE5 CPNE6 CPNE7
CPNE8 CPNE9 CPOX CPPED1 CPQ CPS1 CPSF1 CPSF2 CPSF3 CPSF4 CPSF4L CPSF6 CPSF7 CPT1A CPT1C CPT2 CPTP CPVL CPXM1 CPZ CR1L CR2 CRABP2 CRACD CRACDL
CRACR2A CRACR2B CRADD CRADD-AS1 CRAMP1 CRAT CRB1 CRBN CRCP CRCT1 CREB1 CREB3 CREB3L1 CREB3L2 CREB3L2-AS1 CREB3L4 CREB5 CREBBP CREBL2 CREBRF CREBZF CREG1 CRELD1 CRELD2 CREM
CRHR1 CRHR2 CRIM1 CRIM1-DT CRIP1 CRIP2 CRIP3 CRIPT CRIPTO CRISPLD1 CRISPLD2 CRK CRKL CRLF1 CRLF3 CRLS1 CRMP1 CRNKL1 CROCC CROCC2 CROCCP2 CROCCP3 CROT CRPPA-AS1 CRTAC1
CRTAP CRTC1 CRTC2 CRTC3 CRTC3-AS1 CRX CRY1 CRY2 CRYAB CRYBA1 CRYBA4 CRYBG1 CRYBG2 CRYBG3 CRYGC CRYGN CRYL1 CRYM CRYZ CRYZL1 CS CSAD CSDE1 CSE1L CSE1L-DT
CSF1 CSF2RA CSF2RB CSF3R CSGALNACT1 CSGALNACT2 CSGALNACT2-DT CSH2 CSHL1 CSK CSKMT CSMD1 CSMD3 CSNK1A1 CSNK1D CSNK1E CSNK1G1 CSNK1G2 CSNK1G3 CSNK2A1 CSNK2A2 CSNK2B CSP2 CSPG4 CSPG5
CSPP1 CSRNP1 CSRNP2 CSRNP3 CSRP1 CSRP1-AS1 CSRP2 CST2 CST3 CSTB CSTBP1 CSTF1 CSTF2 CSTF2T CSTF3 CSTF3-DT CSTPP1 CT47C1 CT62 CT66 CT75 CTAGE1 CTBP1 CTBP1-AS CTBP1-DT
CTBP2 CTBS CTC1 CTCF CTDNEP1 CTDP1 CTDSP1 CTDSP2 CTDSPL2 CTF1 CTH CTHRC1 CTIF CTNNA1 CTNNA1-AS1 CTNNA2 CTNNAL1 CTNNB1 CTNNBIP1 CTNNBIP1-AS1 CTNNBL1 CTNND1 CTNND2 CTNS CTPS1
CTPS2 CTR9 CTRB1 CTSA CTSB CTSC CTSD CTSE CTSF CTSH CTSL CTSO CTSS CTSV CTSZ CTTN CTTNBP2 CTTNBP2NL CTU1 CTU2 CTXND1 CUEDC1 CUEDC2 CUL1 CUL2
CUL3 CUL4A CUL4B CUL5 CUL7 CUL9 CUTA CUTC CUX1 CUX2 CWC15 CWC22 CWC25 CWC27 CWF19L1 CX3CL1 CXADR CXCL1 CXCL12 CXCL16 CXCL2 CXCL3 CXCL6 CXCR3 CXCR4
CXCR5 CXorf38 CXorf58 CXorf65 CXXC1 CXXC4 CXXC5 CXXC5-AS1 CYB561 CYB561A3 CYB561D1 CYB561D2 CYB5A CYB5B CYB5D1 CYB5D2 CYB5R1 CYB5R4 CYB5R5 CYBA CYBC1 CYBRD1 CYC1 CYCS CYFIP1
CYFIP2 CYGB CYKILR CYLD CYLD-AS2 CYP11A1 CYP19A1 CYP1A1 CYP1B1 CYP1B1-AS1 CYP20A1 CYP24A1 CYP26A1 CYP26B1 CYP26C1 CYP27A1 CYP27B1 CYP27C1 CYP2A6 CYP2A7 CYP2A7P2 CYP2B6 CYP2B7P CYP2C18 CYP2C23P
CYP2E1 CYP2G2P CYP2J2 CYP2R1 CYP2S1 CYP2T3P CYP2U1 CYP2U1-AS1 CYP2W1 CYP39A1 CYP3A52P CYP46A1 CYP4F11 CYP4F2 CYP4F22 CYP4F3 CYP4F33P CYP4F8 CYP4V2 CYP51A1 CYP51A1-AS1 CYP7B1 CYREN CYRIB CYSTM1
CYTH1 CYTH1P1 CYTH2 CYTH3 CYTH4 CYTIP CYTL1 CYYR1 CZIB CZIB-DT D2HGDH DAAM1 DAAM2 DAAM2-AS1 DAB1 DAB2 DAB2IP DACH1 DACT1 DACT3 DACT3-AS1 DAD1 DAG1 DAGLA DAGLB
DALRD3 DANCR DAND5 DANT2 DAO DAP DAP-DT DAP3 DAPK1 DAPK2 DAPK2-AS1 DAPK3 DAPL1 DARS1 DARS1-AS1 DARS2 DAW1 DAXX DAZAP1 DAZAP2 DBF4 DBF4B DBI DBIL5P DBN1
DBNDD1 DBNDD2 DBNL DBP DBT DBX1 DBX2 DCAF1 DCAF11 DCAF12 DCAF13 DCAF15 DCAF16 DCAF17 DCAF4 DCAF5 DCAF6 DCAF7 DCAF8 DCAF8-DT DCAKD DCBLD1 DCBLD2 DCD DCDC1
DCDC2 DCDC2B DCHS1 DCHS2 DCK DCLK1 DCLK2 DCLK3 DCLRE1A DCLRE1B DCLRE1C DCP1A DCP1B DCP2 DCPH1 DCSTAMP DCT DCTD DCTN1 DCTN2 DCTN4 DCTN5 DCTN6 DCTN6-DT DCTPP1
DCUN1D1 DCUN1D2 DCUN1D3 DCUN1D4 DCUN1D5 DCXR DCXR-DT DDA1 DDAH1 DDAH2 DDB1 DDB2 DDC DDHD1 DDHD1-DT DDHD2 DDI2 DDIAS DDIT3 DDIT4 DDIT4-AS1 DDN DDOST DDR1 DDRGK1
DDX1 DDX10 DDX11 DDX11-AS1 DDX11L2 DDX17 DDX18 DDX19B DDX21 DDX23 DDX24 DDX27 DDX28 DDX31 DDX39A DDX39B DDX39B-AS1 DDX3X DDX3Y DDX4 DDX41 DDX42 DDX43 DDX43P3 DDX46
DDX47 DDX49 DDX5 DDX50 DDX51 DDX52 DDX54 DDX55 DDX59 DDX59-AS1 DDX6 DDX60L DEAF1 DECR2 DEDD DEDD2 DEF8 DEFA6 DEFB109F DEFB122 DEFB131B DEFB134 DEGS1 DEGS2 DEK
DELE1 DEMA1 DENND10 DENND11 DENND1A DENND1B DENND1C DENND2A DENND2B DENND2C DENND2D DENND3 DENND3-AS1 DENND4A DENND4B DENND4C DENND5A DENND5B DENND5B-AS1 DENND6A DENND6A-DT DENND6B DENR DEPDC1 DEPDC1B
DEPDC4 DEPDC5 DEPDC7 DEPP1 DEPTOR DERA DERL1 DERL2 DERL3 DESI1 DET1 DEXI DFFA DFFB DGAT1 DGAT2 DGAT2-DT DGCR2 DGCR5-1 DGCR6L DGCR8 DGKA DGKB DGKD DGKE
DGKG DGKH DGKI DGKK DGKQ DGKZ DGLUCY DGUOK DGUOK-AS1 DHCR24 DHCR7 DHCR7-DT DHDDS DHDH DHFR DHFR2 DHH-AS1 DHODH DHPS DHRS1 DHRS11 DHRS12 DHRS13 DHRS2 DHRS3
DHRS4 DHRS4-AS1 DHRS4L1 DHRS7 DHRS7B DHRS9 DHTKD1 DHX15 DHX29 DHX30 DHX32 DHX33 DHX34 DHX35 DHX36 DHX37 DHX38 DHX40 DHX57 DHX58 DHX8 DHX9 DIABLO DIAPH1 DIAPH1-AS1
DIAPH3 DICER1 DICER1-AS1 DIDO1 DIMT1 DIO2 DIO3 DIO3OS DIP2A DIP2B DIP2C DIPK1A DIPK1B DIPK1C DIPK2A DIRAS2 DIRC3 DIS3 DIS3L DIS3L-AS1 DIS3L2 DISC1 DISP1 DISP3 DIXDC1
DKC1 DKFZP434A062 DKK1 DKK2 DKK3 DKKL1 DLAT DLC1 DLD DLEU2 DLG1 DLG1-AS1 DLG2 DLG3 DLG4 DLG5 DLGAP1 DLGAP1-AS4 DLGAP1-AS6 DLGAP2 DLGAP3 DLGAP4 DLGAP4-AS1 DLK2 DLL1
DLL3 DLL4 DLST DLX1 DLX2 DLX2-DT DLX3 DLX4 DLX6 DMAC1 DMAC2 DMAC2L DMAP1 DMBT1L1 DMC1 DMD DMGDH DMKN DMPK DMRT1 DMRT2 DMRT3 DMRTA1 DMRTA2 DMTF1
DMTF1-AS1 DMTN DMWD DMXL1 DMXL2 DNA2 DNAAF1 DNAAF10 DNAAF11 DNAAF19 DNAAF3 DNAAF3-AS1 DNAAF4 DNAAF4-CCPG1 DNAAF5 DNAAF6 DNAAF8 DNAAF9 DNAH1 DNAH11 DNAH12 DNAH14 DNAH2 DNAH3 DNAH6
DNAH7 DNAH9 DNAI1 DNAI2 DNAI3 DNAI4 DNAI7 DNAJA1 DNAJA2 DNAJA2-DT DNAJA3 DNAJA4 DNAJB1 DNAJB11 DNAJB12 DNAJB13 DNAJB14 DNAJB2 DNAJB4 DNAJB5 DNAJB5-DT DNAJB6 DNAJB6P5 DNAJB9 DNAJC1
DNAJC10 DNAJC11 DNAJC13 DNAJC14 DNAJC16 DNAJC17 DNAJC18 DNAJC19 DNAJC2 DNAJC21 DNAJC22 DNAJC24 DNAJC25 DNAJC25-GNG10 DNAJC27 DNAJC27-AS1 DNAJC28 DNAJC3 DNAJC3-DT DNAJC30 DNAJC4 DNAJC5 DNAJC6 DNAJC7 DNAJC8
DNAJC9 DNAJC9-AS1 DNAL1 DNAL4 DNALI1 DNASE1 DNASE1L1 DNASE1L2 DNASE1L3 DNASE2 DNER DNHD1 DNLZ DNM1 DNM1L DNM1P33 DNM2 DNM3 DNMBP DNMBP-AS1 DNMT1 DNMT3A DNMT3B DNPEP DNPEP-AS1
DNPH1 DNTT DNTTIP1 DNTTIP2 DOC2A DOCK1 DOCK11 DOCK2 DOCK4 DOCK5 DOCK6 DOCK7 DOCK7-DT DOCK8 DOCK9 DOHH DOK1 DOK4 DOK5 DOK7 DOLK DOLPP1 DONSON DONSONP1 DOP1A
DOP1B DORIP1 DOT1L DPAGT1 DPCD DPF1 DPF2 DPF3 DPH1 DPH3 DPH5 DPH5-DT DPH6 DPH6-DT DPH7 DPM1 DPM3 DPP3 DPP7 DPP8 DPP9 DPP9-AS1 DPPA2 DPPA3P8 DPPA5P2
DPY19L1 DPY19L2 DPY19L2P1 DPY19L2P2 DPY19L2P3 DPY19L2P4 DPY19L3 DPY19L3-DT DPY19L4 DPY30 DPYD DPYS DPYSL2 DPYSL3 DPYSL4 DPYSL5 DQX1 DR1 DRAM1 DRAM2 DRAP1 DRAXIN DRC10 DRC3 DRC4
DRC5 DRC7 DRC8 DRC9 DRD1 DRD2 DRD4 DRG1 DRG2 DRICH1 DROSHA DSC3 DSCAM DSCAM-AS1 DSCAM-IT1 DSCAML1 DSCC1 DSCR9 DSE DSEL DSG2 DSG3 DSN1 DSP DSP-AS1
DST DSTN DSTYK DTD1 DTD2 DTHD1 DTL DTNA DTNB DTNBP1 DTWD1 DTWD2 DTX1 DTX3 DTX3L DTX4 DTYMK DUBR DUOXA1 DUS1L DUS2 DUS3L DUSP1 DUSP10 DUSP11
DUSP13B DUSP14 DUSP15 DUSP16 DUSP18 DUSP22 DUSP23 DUSP28 DUSP3 DUSP4 DUSP5 DUSP6 DUSP7 DUSP8 DUSP9 DUT DUT-AS1 DUX4L16 DUX4L18 DUX4L26 DVL1 DVL2 DVL3 DXO DYM
DYNC1H1 DYNC1I1 DYNC1I2 DYNC1LI1 DYNC1LI2 DYNC1LI2-DT DYNC2H1 DYNC2I1 DYNC2I2 DYNC2LI1 DYNLL1 DYNLL2 DYNLL2-DT DYNLRB1 DYNLRB2 DYNLT1 DYNLT2 DYNLT2B DYNLT3 DYNLT4 DYRK1A DYRK1B DYRK2 DYRK3 DYRK3-AS1
DYRK4 DYSF DZANK1 DZIP1 DZIP1L DZIP3 E2F1 E2F2 E2F3 E2F4 E2F5 E2F6 E2F7 E2F8 E4F1 EAF1 EAF2 EAPP EARS2 EBAG9 EBF1 EBF2 EBF3 EBF4 EBI3
EBLN2 EBLN3P EBNA1BP2 EBP EBPL ECD ECE1 ECE2 ECEL1 ECEL1P2 ECH1 ECHDC1 ECHDC2 ECHS1 ECI1 ECI2 ECI2-DT ECM1 ECPAS ECRG4 ECSIT ECT2 ECT2L EDA EDARADD
EDC3 EDC4 EDDM13 EDEM1 EDEM2 EDEM3 EDF1 EDIL3 EDIL3-DT EDN1 EDNRB EDRF1 EDRF1-AS1 EDRF1-DT EEA1 EED EEF1A1 EEF1A1P23 EEF1A2 EEF1AKMT2 EEF1AKMT3 EEF1B2 EEF1D EEF1DP7 EEF1E1
EEF1G EEF1GP7 EEF2 EEF2K EEF2KMT EEFSEC EEIG1 EEIG2 EEPD1 EFCAB11 EFCAB12 EFCAB13 EFCAB14 EFCAB3 EFCAB5 EFCAB6 EFCAB6-DT EFCAB7 EFCC1 EFEMP1 EFEMP2 EFHB EFHC1 EFHD1 EFHD2
EFL1 EFNA1 EFNA3 EFNA4 EFNA4-EFNA3 EFNA5 EFNB1 EFNB2 EFNB3 EFR3A EFR3B EFTUD2 EGF EGFL6 EGFL7 EGFLAM EGFLAM-AS4 EGFR EGLN2 EGLN3 EGOT EGR1 EGR2 EGR3 EHBP1
EHBP1-AS1 EHBP1L1 EHD1 EHD2 EHD3 EHD4 EHF EHHADH EHMT1 EHMT2 EI24 EID1 EID2 EID2B EIF1 EIF1AD EIF1AX EIF1AXP2 EIF1AY EIF1B EIF2A EIF2AK1 EIF2AK1P1 EIF2AK2 EIF2AK4
EIF2B1 EIF2B2 EIF2B3 EIF2B4 EIF2B5 EIF2D EIF2S1 EIF2S2 EIF2S3 EIF2S3B EIF3B EIF3D EIF3E EIF3F EIF3G EIF3H EIF3I EIF3J EIF3J-DT EIF3K EIF3L EIF3M EIF4A1 EIF4A1P12 EIF4A2
EIF4A2P5 EIF4A3 EIF4B EIF4E EIF4E1B EIF4E2 EIF4EBP1 EIF4EBP2 EIF4ENIF1 EIF4G1 EIF4G2 EIF4G3 EIF4H EIF5 EIF5A EIF5A2 EIF5B EIF6 EIPR1 ELAC1 ELAC2 ELANE ELAPOR1 ELAPOR2 ELAVL1
ELAVL2 ELF1 ELF2 ELF3 ELF4 ELFN1-AS1 ELFN2 ELK1 ELK3 ELK4 ELL ELL3 ELMO1 ELMO2 ELMO2P1 ELMO3 ELMOD1 ELMOD2 ELN ELN-AS1 ELOA ELOA-AS1 ELOB ELOC ELOF1
ELOVL1 ELOVL2 ELOVL2-AS1 ELOVL4 ELOVL6 ELOVL7 ELP1 ELP2 ELP3 ELP4 ELP5 ELP6 ELSPBP1 EMB EMBP1 EMC1 EMC1-AS1 EMC10 EMC2 EMC3 EMC4 EMC6 EMC7 EMC8 EMC9
EMD EME1 EME2 EMG1 EMG1-1 EMID1 EMILIN1 EMILIN2 EMILIN3 EML1 EML2 EML2-AS1 EML3 EML4 EML5 EML6 EMP1 EMP2 EMP3 EMSY EMSY-DT EMX1 EMX2 EMX2OS EN1
EN2 EN2-DT ENAH ENAHP1 ENAM ENC1 ENDOD1 ENDOG ENDOU ENDOV ENGASE ENHO ENKD1 ENKUR ENO1 ENO1-AS1 ENO1P3 ENO2 ENO3 ENO4 ENOPH1 ENOSF1 ENOX1 ENOX2 ENPEP
ENPP1 ENPP2 ENPP3 ENPP4 ENPP5 ENPP6 ENPP7P2 ENPP7P7 ENSA ENSG00000004866 ENSG00000063587 ENSG00000064489 ENSG00000100101 ENSG00000103832 ENSG00000105793 ENSG00000105889 ENSG00000106540 ENSG00000108958 ENSG00000111671 ENSG00000111780 ENSG00000111850 ENSG00000112541 ENSG00000115239 ENSG00000116957 ENSG00000119812
ENSG00000120341 ENSG00000120709 ENSG00000124224 ENSG00000124593 ENSG00000125385 ENSG00000125514 ENSG00000128692 ENSG00000130703 ENSG00000133961 ENSG00000137843 ENSG00000139323 ENSG00000140650 ENSG00000141858 ENSG00000141979 ENSG00000142539 ENSG00000144455 ENSG00000144785 ENSG00000145075 ENSG00000145391 ENSG00000145835 ENSG00000145979 ENSG00000146521 ENSG00000148362 ENSG00000149557 ENSG00000151067
ENSG00000151327 ENSG00000151611 ENSG00000152926 ENSG00000154874 ENSG00000156273 ENSG00000158169 ENSG00000158747 ENSG00000159216 ENSG00000159239 ENSG00000159712 ENSG00000163156 ENSG00000163602 ENSG00000164053 ENSG00000164393 ENSG00000164616 ENSG00000165121 ENSG00000166272 ENSG00000166848 ENSG00000166984 ENSG00000167774 ENSG00000167807 ENSG00000168746 ENSG00000168852 ENSG00000169084 ENSG00000169093
ENSG00000169253 ENSG00000170919 ENSG00000171483 ENSG00000171570 ENSG00000171714 ENSG00000172974 ENSG00000174028 ENSG00000174408 ENSG00000174680 ENSG00000174715 ENSG00000174840 ENSG00000174930 ENSG00000174977 ENSG00000175170 ENSG00000175779 ENSG00000176124 ENSG00000176183 ENSG00000176222 ENSG00000176700 ENSG00000176857 ENSG00000176912 ENSG00000176923 ENSG00000176933 ENSG00000177261 ENSG00000177337
ENSG00000177770 ENSG00000177822 ENSG00000178081 ENSG00000178636 ENSG00000178882 ENSG00000179038 ENSG00000179362 ENSG00000180172 ENSG00000180221 ENSG00000180385 ENSG00000180389 ENSG00000180581 ENSG00000180867 ENSG00000181135 ENSG00000181222 ENSG00000181355 ENSG00000181741 ENSG00000182057 ENSG00000182109 ENSG00000182230 ENSG00000182257 ENSG00000182621 ENSG00000183674 ENSG00000184012 ENSG00000184220
ENSG00000184414 ENSG00000184523 ENSG00000185168 ENSG00000185641 ENSG00000185960 ENSG00000186184 ENSG00000186301 ENSG00000186369 ENSG00000186448 ENSG00000186493 ENSG00000186854 ENSG00000187536 ENSG00000187812 ENSG00000188002 ENSG00000188086 ENSG00000188185 ENSG00000188223 ENSG00000188477 ENSG00000188765 ENSG00000188828 ENSG00000188850 ENSG00000196096 ENSG00000196295 ENSG00000196301 ENSG00000196390
ENSG00000196395 ENSG00000196605 ENSG00000196741 ENSG00000196826 ENSG00000196951 ENSG00000197099 ENSG00000197182 ENSG00000197445 ENSG00000197536 ENSG00000197692 ENSG00000197912 ENSG00000197943 ENSG00000198106 ENSG00000198211 ENSG00000198526 ENSG00000198948 ENSG00000199415 ENSG00000199883 ENSG00000200084 ENSG00000200304 ENSG00000201010 ENSG00000201423 ENSG00000201827 ENSG00000202099 ENSG00000202260
ENSG00000202344 ENSG00000202360 ENSG00000202415 ENSG00000203307 ENSG00000203321 ENSG00000203363 ENSG00000203414 ENSG00000203441 ENSG00000203497 ENSG00000203546 ENSG00000203648 ENSG00000203706 ENSG00000203761 ENSG00000203804 ENSG00000203825 ENSG00000204055 ENSG00000204060 ENSG00000204194 ENSG00000204422 ENSG00000204685 ENSG00000204709 ENSG00000204860 ENSG00000205215 ENSG00000205361 ENSG00000205464
ENSG00000205534 ENSG00000205622 ENSG00000205794 ENSG00000205971 ENSG00000206120 ENSG00000206144 ENSG00000206417 ENSG00000206828 ENSG00000212127 ENSG00000212572 ENSG00000212717 ENSG00000212789 ENSG00000212978 ENSG00000213003 ENSG00000213018 ENSG00000213026 ENSG00000213050 ENSG00000213080 ENSG00000213118 ENSG00000213126 ENSG00000213160 ENSG00000213170 ENSG00000213201 ENSG00000213204 ENSG00000213250
ENSG00000213262 ENSG00000213297 ENSG00000213301 ENSG00000213332 ENSG00000213383 ENSG00000213386 ENSG00000213393 ENSG00000213409 ENSG00000213450 ENSG00000213525 ENSG00000213590 ENSG00000213655 ENSG00000213724 ENSG00000213731 ENSG00000213735 ENSG00000213770 ENSG00000213772 ENSG00000213783 ENSG00000213790 ENSG00000213877 ENSG00000213888 ENSG00000213904 ENSG00000213959 ENSG00000213981 ENSG00000213999
ENSG00000214009 ENSG00000214145 ENSG00000214161 ENSG00000214265 ENSG00000214298 ENSG00000214322 ENSG00000214330 ENSG00000214347 ENSG00000214369 ENSG00000214433 ENSG00000214439 ENSG00000214460 ENSG00000214465 ENSG00000214646 ENSG00000214657 ENSG00000214796 ENSG00000214807 ENSG00000214821 ENSG00000214826 ENSG00000214867 ENSG00000214881 ENSG00000214908 ENSG00000215067 ENSG00000215094 ENSG00000215154
ENSG00000215158 ENSG00000215177 ENSG00000215197 ENSG00000215221 ENSG00000215237 ENSG00000215440 ENSG00000215447 ENSG00000215464 ENSG00000215477 ENSG00000215483 ENSG00000215790 ENSG00000215838 ENSG00000215878 ENSG00000216439 ENSG00000216657 ENSG00000216687 ENSG00000216740 ENSG00000216781 ENSG00000216906 ENSG00000217408 ENSG00000217612 ENSG00000217783 ENSG00000217801 ENSG00000218175 ENSG00000218300
ENSG00000218418 ENSG00000218586 ENSG00000218986 ENSG00000219027 ENSG00000219201 ENSG00000219274 ENSG00000219298 ENSG00000219375 ENSG00000219433 ENSG00000219491 ENSG00000219681 ENSG00000219790 ENSG00000220130 ENSG00000220378 ENSG00000220635 ENSG00000220804 ENSG00000220848 ENSG00000220884 ENSG00000220908 ENSG00000221571 ENSG00000221990 ENSG00000222210 ENSG00000222438 ENSG00000222604 ENSG00000223398
ENSG00000223401 ENSG00000223416 ENSG00000223428 ENSG00000223429 ENSG00000223452 ENSG00000223475 ENSG00000223478 ENSG00000223495 ENSG00000223508 ENSG00000223539 ENSG00000223546 ENSG00000223559 ENSG00000223589 ENSG00000223612 ENSG00000223617 ENSG00000223624 ENSG00000223631 ENSG00000223635 ENSG00000223653 ENSG00000223725 ENSG00000223734 ENSG00000223745 ENSG00000223768 ENSG00000223791 ENSG00000223797
ENSG00000223799 ENSG00000223803 ENSG00000223828 ENSG00000223896 ENSG00000223935 ENSG00000223946 ENSG00000223948 ENSG00000223951 ENSG00000223965 ENSG00000223982 ENSG00000224003 ENSG00000224027 ENSG00000224032 ENSG00000224043 ENSG00000224078 ENSG00000224080 ENSG00000224086 ENSG00000224093 ENSG00000224094 ENSG00000224121 ENSG00000224157 ENSG00000224167 ENSG00000224187 ENSG00000224192 ENSG00000224224
ENSG00000224232 ENSG00000224237 ENSG00000224238 ENSG00000224260 ENSG00000224277 ENSG00000224302 ENSG00000224311 ENSG00000224334 ENSG00000224366 ENSG00000224388 ENSG00000224418 ENSG00000224441 ENSG00000224458 ENSG00000224463 ENSG00000224467 ENSG00000224484 ENSG00000224486 ENSG00000224505 ENSG00000224550 ENSG00000224553 ENSG00000224555 ENSG00000224566 ENSG00000224579 ENSG00000224614 ENSG00000224616
ENSG00000224620 ENSG00000224647 ENSG00000224677 ENSG00000224680 ENSG00000224689 ENSG00000224727 ENSG00000224758 ENSG00000224786 ENSG00000224806 ENSG00000224861 ENSG00000224897 ENSG00000224906 ENSG00000224988 ENSG00000225014 ENSG00000225039 ENSG00000225055 ENSG00000225099 ENSG00000225155 ENSG00000225169 ENSG00000225173 ENSG00000225205 ENSG00000225264 ENSG00000225302 ENSG00000225336 ENSG00000225387
ENSG00000225398 ENSG00000225401 ENSG00000225407 ENSG00000225422 ENSG00000225446 ENSG00000225447 ENSG00000225475 ENSG00000225506 ENSG00000225507 ENSG00000225511 ENSG00000225513 ENSG00000225580 ENSG00000225591 ENSG00000225603 ENSG00000225675 ENSG00000225710 ENSG00000225727 ENSG00000225742 ENSG00000225746 ENSG00000225760 ENSG00000225806 ENSG00000225832 ENSG00000225850 ENSG00000225864 ENSG00000225870
ENSG00000225879 ENSG00000225880 ENSG00000225914 ENSG00000225925 ENSG00000225938 ENSG00000225940 ENSG00000225947 ENSG00000225969 ENSG00000225975 ENSG00000225978 ENSG00000225979 ENSG00000225981 ENSG00000226036 ENSG00000226085 ENSG00000226147 ENSG00000226166 ENSG00000226200 ENSG00000226209 ENSG00000226226 ENSG00000226233 ENSG00000226239 ENSG00000226314 ENSG00000226355 ENSG00000226363 ENSG00000226386
ENSG00000226415 ENSG00000226419 ENSG00000226435 ENSG00000226445 ENSG00000226478 ENSG00000226510 ENSG00000226564 ENSG00000226570 ENSG00000226580 ENSG00000226658 ENSG00000226659 ENSG00000226668 ENSG00000226745 ENSG00000226747 ENSG00000226756 ENSG00000226767 ENSG00000226790 ENSG00000226803 ENSG00000226819 ENSG00000226822 ENSG00000226843 ENSG00000226853 ENSG00000226864 ENSG00000226886 ENSG00000226912
ENSG00000226944 ENSG00000226964 ENSG00000226973 ENSG00000227004 ENSG00000227009 ENSG00000227018 ENSG00000227028 ENSG00000227036 ENSG00000227054 ENSG00000227080 ENSG00000227110 ENSG00000227141 ENSG00000227175 ENSG00000227176 ENSG00000227195 ENSG00000227203 ENSG00000227205 ENSG00000227295 ENSG00000227307 ENSG00000227352 ENSG00000227363 ENSG00000227368 ENSG00000227398 ENSG00000227436 ENSG00000227438
ENSG00000227482 ENSG00000227492 ENSG00000227497 ENSG00000227540 ENSG00000227543 ENSG00000227585 ENSG00000227589 ENSG00000227634 ENSG00000227653 ENSG00000227671 ENSG00000227702 ENSG00000227713 ENSG00000227725 ENSG00000227766 ENSG00000227775 ENSG00000227790 ENSG00000227799 ENSG00000227832 ENSG00000227834 ENSG00000227905 ENSG00000227910 ENSG00000227938 ENSG00000227946 ENSG00000227959 ENSG00000228015
ENSG00000228040 ENSG00000228044 ENSG00000228050 ENSG00000228055 ENSG00000228065 ENSG00000228076 ENSG00000228078 ENSG00000228095 ENSG00000228098 ENSG00000228144 ENSG00000228175 ENSG00000228201 ENSG00000228217 ENSG00000228218 ENSG00000228225 ENSG00000228234 ENSG00000228238 ENSG00000228265 ENSG00000228274 ENSG00000228275 ENSG00000228288 ENSG00000228293 ENSG00000228323 ENSG00000228327 ENSG00000228335
ENSG00000228347 ENSG00000228350 ENSG00000228393 ENSG00000228430 ENSG00000228432 ENSG00000228481 ENSG00000228485 ENSG00000228502 ENSG00000228506 ENSG00000228510 ENSG00000228551 ENSG00000228616 ENSG00000228620 ENSG00000228624 ENSG00000228638 ENSG00000228665 ENSG00000228667 ENSG00000228737 ENSG00000228782 ENSG00000228791 ENSG00000228799 ENSG00000228801 ENSG00000228839 ENSG00000228903 ENSG00000228917
